Set: PMC2716750__F1
Species: Homo sapiens
Database: Harmonizome dataset PFOCR Pathway Figure Associations 2023
Description: Gene regulatory networks in kidney development (Pathway Figure Optical Character Recognition, )
Study: PMC2716750
Link: https://pfocr.wikipathways.org/figures/PMC2716750__F1.html
Set type: pathway

Genes (13):
- AGT (angiotensinogen)
- AR (androgen receptor)
- BMP4 (bone morphogenetic protein 4)
- FOXC1 (forkhead box C1)
- FOXC2 (forkhead box C2)
- FOXD1 (forkhead box D1)
- GDNF (glial cell derived neurotrophic factor)
- PAX2 (paired box 2)
- RET (ret proto-oncogene)
- ROBO2 (roundabout guidance receptor 2)
- SLIT2 (slit guidance ligand 2)
- SPRY1 (sprouty RTK signaling antagonist 1)
- WNT11 (Wnt family member 11)
